# regulation of ribonucleoprotein complex localization

Organism: Homo sapiens
Source: Harmonizome dataset GO Biological Process Annotations 2025
Set type: biological process
Association: gene-biological process associations from curated gene annotations
Measurement: association by literature curation

Genes (8):
- IWS1 (interacts with SUPT6H, CTD assembly factor 1)
- SETD2 (SET domain containing 2, histone lysine methyltransferase)
- AKAP8L (A-kinase anchoring protein 8 like)
- TPR (translocated promoter region, nuclear basket protein)
- SUPT6H (SPT6 homolog, histone chaperone and transcription elongation factor)
- ALKBH5 (alkB homolog 5, RNA demethylase)
- NSUN2 (NOP2/Sun RNA methyltransferase 2)
- WNK1 (WNK lysine deficient protein kinase 1)

Link: http://amigo.geneontology.org/amigo/term/GO:2000197
